Transcription factor: ZNF557 (zinc finger protein 557)
Species: Homo sapiens
Database: ChEA3 tissue library, prostate
Content: genes co-expressed with the factor in samples of this tissue

Co-expressed genes (300):
ZNF674, ZNF382, ZNF70, FAM227A, LRRC57, ZNF713, ZNF850, ZNF665, NIBAN3, ZNF101, ZNF8, CACNA1A, MTO1, ZNF611, ZNF549, KIR3DX1, SLC60A2, ABRAXAS1, CRYBB2P1, SAG, KIF6, RP11-307A17.2, TRIM72, ZNF200, CACNG8,
HYKK, ZNF347, RAD51D, SLC27A5, C5AR2, RPS6KA5, ZNF793, ZNF506, ZNF426, ZNF788P, HERC2P8, RPP14, TEX9, C2orf81, ABCC9, HERC2P5, ZNF554, ZFP14, CYB5R5, ZNF333, FAM221A, TCF23, CA5A, FOXL2NB, ZBTB25,
SLC7A14, ZNF431, ZNF766, ZNF562, SLC35E3, ZNF891, IKZF3, WHAMMP3, ANKS4B, ZNF519, SLC14A2, BCAS4, CTCFL, RP11-455G16.1, ANKLE1, AP4S1, MBD5, KLHL6, ZDHHC15, ZNF667, ZNF383, PCDHA4, TSPAN10, TRMT9B, ZNF445,
ZBTB8B, ALG11, MCF2L2, ZNF829, ZNF234, LTO1, KLHL33, GPR137C, PDE6A, OLA1P3, TYW5, ABCA9, AGO3, C12orf76, GABPB2, PLEKHA5, WDR31, ZSCAN5A, RP5-1000K24.2, DCDC1, ARL10, PLA2G4C, TOGARAM2, TAF8, ZNF568,
RNFT2, ZNF124, ZKSCAN3, LINC02210, ORC4, DNAL1, ASPA, PCDHB1, HELB, ZNF660, P2RX5-TAX1BP3, HINFP, CCDC125, CCDC30, ZNF268, FAM241A, TLCD2, GPALPP1, ATAD2B, RP11-551L14.4, RPAP2, PTGES3L, ZNF675, GPR82, AC156455.2,
ZBTB8A, AL023806.1, ZNF37A, SMAD2, GPR155, KATNAL2, RP11-10O17.1, SLFN12L, ZNF791, WTIP, PGBD4, ZNF37BP, ZNF527, ZNF430, SLC1A6, CCDC122, RP11-111M22.2, KLRD1, SHC4, CHST12, ZNF26, CDKL5, TTC7B, ATP6V0A2, TMEM192,
ATXN3, ITK, TMEM116, WHAMMP2, C4BPB, ZNF556, SSTR2, HYPK, ODF2L, RP11-286N22.8, MIPOL1, FAM47E, ACOT11, KLF8, DLEU1, DRC8, ZNF546, ACBD7, CCDC66, DMAC2L, ORAI2, SLC25A16, WDPCP, EXOSC6, ZFP82,
ZNF470, TCAF2, PAAF1, METTL8, KYNU, GADL1, GPLD1, NKAP, ZNF670-ZNF695, RP11-308D16.2, KCNE4, TMEM266, FCAR, POC1B, STK33, ZNF774, SFT2D2, PPP2R2B, CTD-2245F17.3, ERVW-1, TMEM67, OR7D2, ZNF493, MGAT4C, TRIM73,
GTF2IRD2, ZNF169, RILPL1, MLANA, ZNF548, TPH2, TSLIG3C, NOPCHAP1, SLC28A2, ZNF283, MYO15A, CFAP92, ZNF483, KPNA5, C4orf36, AKR1B15, ZNF44, COL28A1, C8orf34, LRCH3, KCNJ5, PCBD2, RP11-153M7.3, OPHN1, TMEM45A,
GALR1, SCAI, CEP43, SPEF2, MDM4, REL, SPATA17, FGF13, VTI1A, ZNF19, MTRFR, ACKR2, ZNF844, ASB3, SULT1B1, HCAR1, CHRNA7, ATP9B, ZC3H11D, CYB5R4, KIAA2012, TCTN1, AFG2A, NEDD4, ADH4,
KCNV1, ICA1L, TMC2, GOLGA8R, ZNF85, CFAP97D1, ZNF280D, ZNF785, CFAP54, RNF125, IRGQ, FSIP2, ATP10B, NANOG, CATSPER2, ZC3H12D, CEP112, B4GALNT2, ZNF570, KIAA1328, SLC4A8, USHBP1, MAPKAPK5, DPY19L2P2, DISP2,
RBM28, EYS, LINC02898, CNKSR3, HLA-DQA1, FRK, SPN, GEMIN6, FBXL20, CMSS1, ZNF264, CLN5, GSG1, ZNF141, CCR4, RP11-646I6.3, RABGAP1L, PDZD7, SPATA6L, ZNF233, SENP5, SLC16A7, ABCA6, RP11-484L7.2, BLOC1S6
